Phenotype: increased level of carbohydrate metabolism gene mRNA during meiotic cell cycle
Species: Schizosaccharomyces pombe
Database: PomBase single-locus phenotype annotations
Description: A cell phenotype in which the amount of one or more carbohydrate metabolism RNAs measured in a cell is higher than normal (i.e. higher than observed in wild-type cells) during the meiotic cell cycle. Carbohydrate metabolism RNAs are transcribed from genes whose products are involved in carbohydrate metabolic processes.
Identifier: FYPO:0005126
Synonyms: increased level of carbohydrate metabolic process mRNA during meiotic cell cycle; increased level of carbohydrate metabolism gene RNA during meiotic cell cycle; increased level of carbohydrate metabolism gene transcripts during meiotic cell cycle
Parent terms: is a increased RNA level during meiotic cell cycle

Genes whose perturbation gives this phenotype (1):
- rsv1 (DNA-binding transcription repressor Rsv1): rsv1delta (deletion, transcript expression level) PMID:17927811
